GO term: zinc chaperone activity
Species: Saccharomyces cerevisiae S288C
Database: Gene Ontology annotations
Description: Binding to and delivering zinc ions to a target protein.
Identifier: GO:0140827
Synonyms: zinc carrier activity
Parent terms: is a metallochaperone activity
Aspect: molecular function
Evidence codes: IBA biological aspect of ancestor; IDA direct assay

Genes annotated directly (1):
- ZNG1 (GTP-dependent zinc transferase): enables, IDA (part of cellular response to zinc ion starvation; part of protein maturation; has input MAP1) PMID:35584675; IDA PMID:35584675; IBA
